# regulation of phosphatidylinositol dephosphorylation

Organism: Homo sapiens
Source: miEAA, miRPathDB GO Biological process mature

microRNAs (1):
- hsa-miR-125b-5p
